Disease: pheochromocytoma/paraganglioma syndrome 4
Species: Homo sapiens
Database: Alliance of Genome Resources disease annotations
Description: A paraganglioma characterized by the development of neuroendocrine tumors, usually in adulthood that has material_basis_in heterozygous mutation in the SDHB gene, which encodes the iron sulfur subunit of succinate dehydrogenase, on chromosome 1p36.
Identifier: DOID:0061219
Synonyms: carotid body tumors and multiple extraadrenal pheochromocytomas; familial extraadrenal pheochromocytoma; MULTIPLE HEAD AND NECK PARAGANGLIOMAS; Paragangliomas 4; PARAGANGLIOMAS, HEREDITARY EXTRAADRENAL; PGL4
Parent terms: is a Hereditary Paraganglioma-Pheochromocytoma Syndromes
Evidence codes: IAGP association of genotype and phenotype

Associated genes (1):
- SDHB (succinate dehydrogenase complex iron sulfur subunit B): implicated, IAGP
